# male germ-line stem cell population maintenance

Organism: Mus musculus
Source: Gene Ontology annotations
Aspect: biological process
Evidence codes: IMP mutant phenotype

The process by which an organism or tissue maintains a population of male germ-line stem cells.

Genes annotated directly (1):
- Jmjd1c (jumonji domain containing 1C): acts upstream of or within, IMP PMID:24006281

Identifier: GO:0036098
Parent terms: is a germ-line stem cell population maintenance
